AMMECR1L (Homo sapiens): relations recorded in curated interaction databases

AMMECR1L interacts with CUL3 (BioGRID) [PMID 35563538]; DHRS2 (IntAct/BioGRID) [PMID 30021884]; ELAVL1 (BioGRID) [PMID 19322201]; FGL1 (IntAct/BioGRID) [PMID 26186194, 28514442, 33961781]; FNTA (IntAct/BioGRID) [PMID 26186194, 28514442, 33961781]; IKBKG (IntAct/BioGRID) [PMID 20098747]; LNX1 (BioGRID) [PMID 22087225]; MACF1 (IntAct/BioGRID) [PMID 26186194, 28514442, 33961781]; MAPK14 (IntAct/BioGRID) [PMID 26186194, 28514442, 33961781]; MTSS2 (BioGRID) [PMID 33961781]; PGGT1B (IntAct/BioGRID) [PMID 26186194, 28514442, 33961781]; PTPN14 (BioGRID) [PMID 27432908]; RAB31 (BioGRID) [PMID 33961781]; SNX27 (BioGRID) [PMID 34315543]; SRPK1 (IntAct/BioGRID) [PMID 23602568]; SRPK2 (IntAct/BioGRID) [PMID 23602568].